regulation of cellular component movement (GO:0051270)
Caenorhabditis elegans, WormEnrichr library GO Biological Process AutoRIF Predicted zscore

Set type: genes predicted for the term from their co-expression with genes already linked to it

Genes (200):
C11E4.6, Y64G10A.7, plx-2, F14B4.1, ptp-1, F52G3.1, max-1, lrk-1, ttyh-1, dyf-7, mig-6, F38B6.6, agr-1, unc-112, atf-2, ifa-3, unc-6, inx-1, magu-2, F57A8.1, fmi-1, frm-5.1, rig-1, arrd-25, rpm-1,
F53B3.5, F46H5.4, sax-3, nsy-4, mig-10, unc-53, eva-1, jmjd-3.1, egl-30, W03G11.4, unc-73, syd-1, wrk-1, ncam-1, ZK287.1, aex-3, apa-2, zoo-1, nlr-1, kal-1, B0198.3, pha-4, daf-19, frm-2, vab-3,
ldb-1, attf-4, jac-1, ftt-2, lrch-1, inx-5, ptp-3, shn-1, hlb-1, sup-12, osg-1, nab-1, cdh-3, exc-7, asd-2, gldi-7, ttbk-7, rrc-1, tsp-17, ddr-1, klc-2, unc-44, ceh-48, igcm-1, dlg-1,
syd-9, scd-1, crb-1, dys-1, magi-1, toca-1, chts-1, dep-1, C17H11.6, snf-1, somi-1, dgn-1, ceh-20, atgp-1, din-1, sad-1, F11D5.1, igcm-3, set-19, dsh-1, cam-1, lin-59, bug-1, hbl-1, fln-2,
T14B1.1, C02B10.3, blmp-1, dip-2, Y73F8A.5, cwn-2, jph-1, gldi-9, zfp-1, unc-70, alg-1, lin-17, mab-20, C35E7.4, cutl-28, F42C5.9, madd-2, ced-11, Y67D8C.9, F25F8.1, F54E4.3, C29H12.6, F14B8.5, cdh-9, F33G12.6,
che-3, W01C8.5, clc-6, F10G8.8, myrf-2, sdn-1, T19C4.1, syg-1, apl-1, tmc-2, C16H3.3, pros-1, eri-12, C06B8.7, gap-2, ltd-1, chd-7, grdn-1, ajm-1, W06H8.6, F47G4.4, sup-37, syd-2, cpna-5, acy-1,
F20C5.6, ebax-1, unc-115, fmil-1, gogo-1, nsy-1, ptrn-1, ddr-2, F28E10.1, F57G12.1, hum-4, unc-5, unc-83, afd-1, bicd-1, dex-1, frm-3, slo-1, rig-3, lgl-1, F07A5.4, atf-6, bam-2, cst-1, tag-278,
uig-1, ttx-1, rsf-1, efn-2, ptrg-1, unc-36, miz-1, egl-19, zag-1, magu-4, C05E11.3, mig-15, ceh-6, sma-9, let-526, ncx-3, spc-1, F43B10.1, clc-8, zfh-2, rgl-1, T28D6.4, syg-2, K09F5.6, R03H10.2
